FLI1 (part 3 of 3)
Homo sapiens, Harmonizome dataset ChEA Transcription Factor Targets

Fli-1 proto-oncogene, ETS transcription factor. This gene encodes a transcription factor containing an ETS DNA-binding domain. The gene can undergo a t(11;22)(q24;q12) translocation with the Ewing sarcoma gene on chromosome 22, which results in a fusion gene that is present in the majority of Ewing sarcoma cases. An acute lymphoblastic leukemia-associated t(4;11)(q21;q23) translocation involving this gene has also been identified. Alternative splicing results in multiple transcript variants. [provided by RefSeq, Aug 2012] (NCBI Entrez Gene Database, 2313)

Link: http://www.ncbi.nlm.nih.gov/gene/2313
Set type: transcription factor
Association: target gene-transcription factor associations from low-throughput or high-throughput transcription factor functional studies
Measurement: association by data aggregation

Genes, continued:
TBC1D16, TMEM87A, LY6G6F, RAE1, COPS5, PEDS1, WASHC4, TM9SF2, NDUFB3, BCAS1, ARFIP2, DNTT, ABCD4, TMED9, RNH1, DCPH1, CENPA, STT3B, ST18, TMC6, SKI, SYNPR, ACOD1, HNRNPUL1, AP3B1,
TIMM10B, RABGGTA, ARSA, CCBE1, GJC3, SEZ6, MAML3, MZF1, SF3B5, CHMP2A, CTSG, LOC100134868, SLC35H1, RSRP1, TSEN34, IGF1R, C1orf159, TMEM244, GOPC, DPH7, LINC00339, ZNF331, STX1A, DUS3L, EMC4,
LRRC37B, AMIGO1, HOOK2, ATP2C2, HMG20A, HARS2, CLHC1, PSMC2, MEGF6, ZNF568, UBE2T, YWHAZ, RPS6KA1, DNAH11, CDKL3, ZNF593, MAP2K2, KAT8, RAMP3, ACVR1, ME2, SAP18, ZNF580, ZNF197, PTCD2,
FBXW2, GGA1, UQCRQ, EPDR1, CECR2, RSBN1L, GNAQ, SLC25A6, POLG2, ZNF433, RPL11, DPH2, LRP3, ORAI2, DSPP, IFT56, RIOK1, CMC2, PSMB5, APEH, PCMTD1, AIPL1, CTTNBP2NL, SIK3, SUGT1P3,
EPS15, NLRP6, PAFAH1B2, TENT5B, CCT4, RANBP2, HARBI1, CCDC15, CDHR2, ZMYND8, MAP3K14, INPP4A, SLC22A16, SPIDR, ZNF800, SYPL1, ZNF175, CAD, SLC25A1, SSR2, DYRK4, SCARNA2, ORC5, UTP18, GUCY1B1,
CELSR3, SCFD1, RBM22, C2CD2L, EIF4EBP1, NDUFA13, EAPP, TMBIM4, CCDC142, SLC22A11, CYP4F2, ETFA, SLAMF7, ANKRD30BP2, REL, SPATA16, TMEM185B, ME3, CFAP418, NAXD, EID2B, TPRKB, RAD51AP1, ABCA7, ELP5,
EBF2, MYO1C, TLE6, POLR3GL, BMS1P4, BCL7B, DENND6B, NOA1, RRAGA, CAMSAP1, WDR88, DYNLL1, ANKHD1, NCKIPSD, ETV2, SELENON, TEX10, GTPBP3, PAFAH2, MYL11, SMIM11, PUF60, P2RY8, LRIF1, ZYX,
MS4A6A, F11R, PISD, SANBR, RBFA, LINC00323, MAP7D1, CUL2, UGDH, FAM222B, SMAD5, VAMP1, UBE4A, GBA1, SRGAP1, TBX10, KLLN, CD27, DDX18, ZNF133, TRIM16, SLAMF1, DCP1B, GRID2, SUPT6H,
DRC9, SRA1, KCNAB2, EEFSEC, PIGM, APLN, RPL36A, INPP5A, KIAA0930, SMAD6, DNAJC24, HPS1, COPS7B, DPY19L3, UQCC1, RPL6, UBXN1, CNBD2, SMAP2, CHSY1, DUSP12, GGNBP1, USP48, RASSF2, KAT6A,
PROM1, KLF2, PARK7, RPL10, PUM2, MRPL2, IFT172, FUCA2, TSSK6, ZNF284, SDHAF2, SCAF1, NOTCH2, ARID3B, PARP16, ATP13A3, MEI1, PDCD2, ZNF79, ANKRD26, CDH13, PLCG1, SKAP1, LAMC3, NBPF1,
SETD6, ZNF222, GBP4, CDCA3, ZNF532, RAB10, OGFOD1, PPP2CA, TRIP12, MIR148A, STRA13, TIMM8B, SUGT1, EDRF1, LOH12CR2, GJA8, CD99, LOC153684, MIR922, STAMBPL1, CLIC1, EIF4E2, PRMT3, PHF2, P2RY2,
ATG7, IRF2, P2RY14, POC1A, ABITRAM, ENTREP2, LAMTOR1, ATP6V0A4, ABCC1, ANKLE2, PRKRIP1, ATP5PD, C22orf23, COA5, GPR84, VPS13A, GOLGA2, RCHY1, GAS5, POLR2I, GRAMD1A, SLC35A4, CIRSR, FBXW9, CXXC5,
NPM2, SAXO6, MKRN1, PACS2, CEP20, NMB, ZNF451, DYNLT1, MELK, SCRN1, TFRC, DYNLL2, FAM204A, PPIG, ARCN1, RBM12B, PSMD13, DHX8, C9orf78, WDTC1, SMC1A, CAPN5, CSF3R, DLK1, CD34,
CHD1, GRK2, SIGLEC9, PLA2G15, CTDSPL, TG, LINC00200, ZNF250, AKAP13, TPO, NCF4, PIGC, AGPAT3, AMD1, MRPL38, STIP1, CBY3, P3H4, SEPHS1, TGFBR2, PTPRE, ADCY6, SLC66A2, KAT6B, RPL7L1,
JUP, MRPL58, RACK1, NOL10, ANP32E, GPRC5C, PRPF6, SYP, UQCC4, PRPF3, SCAP, BORCS5, ZNF74, BTAF1, METTL8, PPIE, PIH1D1, GPX4, ZNF837, BRME1, C8orf76, SLC16A5, ZNF321P, FAM177B, PRSS55,
CIRBP, SPRY2, OPTN, MAP3K7, HMGN1, ASS1, B4GALT3, ACTN1, B9D1, ACSS2, MTHFD2L, BYSL, NIBAN2, TIMM17B, CDS2, ABCD3, INTS10, PKIB, RCN3, KCNN3, KAT5, PAQR8, TUG1, SMG6, JARID2,
TTYH1, MIER3, ZNF565, MUS81, CA5BP1, LYZL1, NRXN1, RFFL, RFT1, CTSE, ZNF394, CATSPERZ, TUBB6, ST20-AS1, TXNDC17, HAT1, RNF38, NECAP1, C1orf35, TNFRSF11B, ITGB1BP1, ZNF234, ZNF260, STN1, RFLNA,
DHX36, PLXNB3, ACAP2, DIABLO, ARNT2, ABR, VN1R4, CHD5, MTMR6, CFAP36, TXNIP, AMZ1, SLC3A1, NELL2, DNAH6, ETV5, IFT46, BUB3, CYTL1, PSMD7, PLCL1, PMS2CL, CLEC6A, MRPL12, PKN1,
LSG1, NOL7, CPNE8, ZNF550, XCL2, FAM9C, MTERF4, RPRD1B, GALNT2, MIEF2, DRD5, ZNF143, TYW3, ARID3A, SPINT1, RAMP2, ADGRE5, PARP9, FSCN1, ELP1, SYN3, FRMD8, C1orf74, MOB3C, ZNF696,
DNAH2, MYT1, RPL32P3, ACBD3, USP44, ANKMY1, CMTM8, TINF2, ATP6V0A1, EME1, CPT1C, RHOU, NSD1, TMEM179, RBM34, IFT88, SUB1, CLEC4A, RELL1, PIH1D2, SNORD12, IPCEF1, SUSD6, WDR83, MTCH2,
CHST5, GALE, SNX17, XKR7, RFC5, MIR181C, GCNT4, ZNRF1, AATF, RPS15, CNOT8, SPPL2B, MPZ, PTPN12, FBXL9P, AFG2B, SHLD1, INSYN1, RASIP1, SPARC, WDR55, G6PD, SIGLEC12, P2RX4, PTP4A3,
TEX44, SEH1L, CD244, GRB2, ZZEF1, RAD52, NXF1, KDM6B, KPNA4, RPL18A, FPGT, DELE1, TTC19, STX11, LINC02880, TM4SF18, ESM1, UQCC2, TPCN1, SASH3, ACYP2, CCT8, SF3B2, BCLAF1, DCAF5,
PDZK1IP1, DAB2IP, SEMA5B, ZPR1, PYCR2, SLC75A1, ATXN3, PLK4, VPS45, NT5C2, PPIB, TAFA5, PA2G4P4, OR1K1, PHETA1, ZCCHC3, SNRPN, LRP5, TMPO, PEPD, HTR3E, PRORP, SNORD7, H1-5, TREML2,
USP5, ASF1A, WBP2, KCNIP1, ZNF384, RARS2, GEMIN4, ZNF341, ADIPOR2, NECTIN2, ZSCAN26, BBC3, DPEP3, HSPA9, FIZ1, FAM89B, FADS1, APOBEC2, UVSSA, COP1, UCHL5, COPS3, F2RL3, C9, ZFPM1,
PDCL3, COPS9, AGRP, DUSP6, SNX20, EOLA1, PPARD, STXBP2, NRP2, TRMT44, MTF2, SERPINB6, NFYA, LZIC, TOP1, DDX50, GSPT1, PCLAF, IQSEC1, USP30, TRAPPC2, OXSM, IL1A, KCTD2, SSH2,
DCTN4, CELSR1, PRDX1, MOGS, C8orf82, HAR1B, HSPA12A, EXOC2, CD1A, PRPF38B, ANKMY2, ARHGAP1, TLX1NB, CCDC97, ZBTB38, NSUN2, YPEL4, IFIT2, CCR3, ZNF471, RYR2, CAPG, ASPG, DIO2, SRSF5,
CLEC10A, TEDC1, SDC4, RNF125, L3MBTL3, MST1L, YY1, MIR200C, MTSS1, ZNF621, TM6SF1, MCM8, SYS1-DBNDD2, CXCR4, ZSCAN12P1, C19orf73, FBXO46, CIAO2A, STK32C, SERPINB7, AVL9, IL17D, TNKS2, CSAD, EFNB3,
SPARCL1, DLGAP2, B9D2, ZNF177, LTAP1, CLMN, ABHD13, THEMIS2, ZNF585A, SOAT2, RFX2, TAF5, ANKRD11, ZNF226, PIGZ, LAMA3, MAD2L1BP, CHCHD5, DOCK1, GCOM1, SF3A1, NPTX1, TMEM219, PRDM16, FERRY3,
NDUFB5, KIF5C, CCR10, USP3, KIF21B, SEL1L, IMPACT, MIR33A, MIR320A, HPCA, CD48, KIFC3, OTULIN, THOP1, MCUR1, NAA35, CENPP, C5orf34, TIGD1, YRDC, CDK5RAP3, MGC72080, TOPAZ1, FBL, PFKFB3,
GATAD2A, UBE2F, CCL4, TPST2, CFAP52, QRSL1, RAB26, RAB3C, NTM, INTS8, HMGN4, CAAP1, CAMKK2, NCF2, DLEC1, KBTBD4, MMP14, RPS14, SYNE3, PEDS1-UBE2V1, RLIM, CEP120, DMAP1, DAGLB, CDC42SE1,
AFG1L, EPHA1, CYFIP1, FAM161B, TMEM203, ZNF780A, DDA1, CEP57L1, OR10A5, SEC31A, G3BP2, RAB6A, NOLC1, RPLP2, SERPINB5, ARHGEF1, PSME4, PLEKHA3, TBX19, TMX3, MLNR, GGPS1, TGFBR1, UFSP1, PDE4DIP,
AP1M1, MEF2A, MYL9, BOLA1, PRR5-ARHGAP8, WNT6, MINDY3, EIF2S1, ADORA3, CAVIN2, RPS25, RNF14, CATSPERG, BCAS4, FAF1, WDR27, IRAG2, SNRPA1, ACP1, PRKAR1B, BBS4, ITSN1, FOXD2, ARL2BP, POLR2H,
SETX, EPB41L5, UROS, ATR, DCP1A, RPSA, DERL1, C17orf58, S100A4, ZKSCAN7, PLEKHG4B, YARS1, NABP1, MYO5C, ORC1, ZNF121, PMS1, SH3BP1, COASY, EHMT1, SFT2D2, CD274, LIN7A, ZBTB7B, PPP1R3G,
EPHA8, ZNF501, EXD3, TRMT2A, C1orf52, PCSK6, ENTHD1, DMRT1, LOC100270804, SUGT1P1, EML1, STYXL1, PDE9A, TUBGCP6, CTF1, ADH5, FADS2, ZNF622, PEX6, MGAT3, RSPO4, LRRC8B, SNRPB2, F7, EID3,
LOC650226, MORC3, PER2, TRIP11, NTSR1, SAMD14, CYP27A1, UBE2L6, MIMS1, GHDC, IL40, ANXA11, COL6A4P2, GASK1A, NMUR1, MPLKIP, UVRAG, MAGOHB, ZNF562, MAPK7, CLEC9A, SLC9A7, KCNQ2, HSPA5, PPP2R1A,
NGFR, IRAG1, LSM1, F8A1, EGR1, SCML4, IGBP1, PPP4R3B, TMSB4XP8, WTAP, KIF3B, LOC100134317, MIR365B, GBP5, LRRC32, DCAF16, ADCY2, CHAF1A, DBT, TTC29, QTRT1, CCND3, TMX4, KLHL31, ELP2,
ZSCAN25, LOC730668, SYMPK, SPOCD1, MATN1, PRDM12, RTEL1, RPS16, HIGD1A, PAK1IP1, ASTN2, DIDO1, USP10, TFG, ZBTB4, DNAJB9, CYP11A1, SDE2, TOP3B, CD58, TNR, FOXK1, PTAFR, ABI1, BEST1,
P2RX1, LINC01465, MMADHC, CCL25, SAPCD1, NUDT5, CCDC134, PPM1A, SENP7, TBCK, MAPKAPK3, C1orf122, CORO6, SNHG12, MFSD1, SHQ1, CDC16, REEP1, MICAL2, CREG1, AHDC1, KLHL18, STX16, FNDC11, NOL11,
DNAJC28, ODF2L, ZC3H3, KRT77, NDUFA6, MASP1, HIC1, FAR2, ZNF180, MTERF1, CALCOCO1, VPS8, PTPRF, ARHGAP27, MFSD2A, ARHGAP4, ELMO1, PIK3IP1, RPA3, ACBD6, WDR46, VPS26B, MRPL21, ZNF721, CLTC,
OASL, MARVELD1, SLC39A11, EGF, CRADD, YES1, CISH, UCK2, FKBP8, TEX264, GNPTG, OCIAD1, PHC2, SYN1, PTPRD, ZNF547, NPW, WNT5B, POLR1A, PRPF31, ASRGL1, RFXANK, SNHG3, MRPL53, ZNF551,
RBFOX3, NCEH1, POLR1B, METTL18, ANP32A, KLF16, C2CD3, N4BP1, RPS26, CFAP210, BHLHA9, RMDN2, PIK3R5, NRDE2, CCDC122, HECW2, UBN2, STK4, SLX4, IL12RB1, CACNB2, PXK, CCNC, MGAT4B, EHD3,
SNTG2, FAM162B, ZNF786, ARHGEF7, HSD3B7, TICAM1, PPIL4, EPOR, SH3TC1, BAX, AAAS, RAD51, S100A10, PARL, CCDC126, PRIM2, RALGAPA2, SECISBP2, GNA14, EXOC4, FITM2, RBM18, ZNF655, THAP7, GPIHBP1,
KLK10, ACBD7, TMEM138, AP3B2, PELI2, GLYCTK, HMOX1, NAT10, GPATCH3, CFC1, EID1, NIFK, ECHDC1, CAP1, LCN2, SSBP4, TRMT6, FAM86C1P, STK38L, OVOL1, MBD2, HGSNAT, ZNF461, UBXN2B, LMBRD1,
TAF10, PTGDR, TRIM69, SERHL2, ADAM1B, SFT2D1, OSBPL5, PRSS16, RPL19, WDR35, KYAT1, BTN2A1, SNORA16A, CLEC16A, SYNDIG1, ARHGAP20, SMIM19, CHRAC1, PRKG2, TIAM1, VPS11, TBC1D2, KANK4, ARID5A, TFR2,
TNF, ZNF407, CD68, TIGD3, DAPK3, CD109, FBXO45, MLXIPL, SERBP1, ZNF185, THUMPD2, IRAK1, MYL6B, RILPL2, GTF2E2, SLC30A6, YPEL3, FOSL1, EFCAB7, LYZL2, TAMM41, ZNF317, PRKCQ, PTPRH, DNTTIP2,
NUFIP1, HBP1, NKIRAS2, LPGAT1, CEP135, SIT1, UBE2V2, KLHL28, MMUT, TMEM127, MICAL1, MR1, HLA-DMB, APOLD1, SLAIN2, IL3RA, VPS29, INTS3, MST1P2, TMEM201, DLD, FOSL2, ADAT2, LYPLA1, LINC02913,
HRH2, WDR5B, SLC25A53, SLC25A32, TRMT1L, SNORD73B, THPO, DYNC1I2, RALGDS, MOXD1, SARS1, TUBD1, CSF2RB, PTGS2, WDFY2, NIPA2, SLC67A1-AS, NOM1, ATP5ME, MIER2, CFAP74, MAP2K7, ZNF506, NDST3, ASGR1,
THAP8, EYA2, DDO, PRDM10-DT, RSU1, GGTLC2, TMCC2, OMA1, CTDP1, SPACA9, LRRC25, EHBP1, FKBP5, ANAPC5, TSG101, MRPL10, ZCCHC9, UBE2N, PRKCA, PEX1, MICAL3, IFI16, HBEGF, CELA3A, TMEM102,
WDR75, FCHSD2, PDE4D, ZNF19, CDC42EP3, ANKRD9, RIN3, YEATS4, EIF3D, TMEM223, KIRREL3, LAMTOR3, GPR61, PSMB3, HOXB1, SAFB2, NOD1, AHR, ACOX3, ADAP1, KAT7, DARS2, GPC5, COMMD5, CC2D1B,
ZNF780B, RANBP3, CSNK1A1, CYP1A2, IRF2BPL, GLDC, PON2, GOLGA7, CFAP119, CCDC157, STX2, SDCCAG8, CYTH4, SH3PXD2A, NTHL1, TP53TG3, TMBIM6, LOC728323, PALLD, COL6A3, TNFRSF13B, SSR1, CD47, C1QBP, RPE,
MTHFR, E2F4, NHLRC1, B3GNT2, TSLIG1, SHC3, FKBPL, CPEB4, KMT5B, PPP1R10, JPH4, RNF139, CCNB1IP1, MRPS34, NRIP1, AHNAK, NEBL, TRIL, DSC3, PSMC1, ZNF304, RAMP1, HTR2A, LOC440461, TBPL1,
FRG2, XAB2, HMBS, CLK2, MLLT1, MYT1L, EIF3J, BAZ1B, OR4F16, P2RY1, CDKN2D, GNG12, POLR2C, MAP2K1, MRPL54, TNIP2, OR1F1, BLOC1S5, PANX1, PLEKHF1, DIPK2A, IFT122, ZNF830, PDE6B, TNRC18,
ZSCAN10, ATOSB, U2SURP, WDR12, ZKSCAN1, NGEF, TNP1, CRACR2A, GLCCI1, RNF166, STK11IP, GTPBP4, H1-4, TRPC1, TOMM7, RAPGEF6, CYP4V2, MAN2C1, PROSER2, ALKAL1, PDE3A, DPH1, TRRAP, RELA, TMEM230,
SLC60A2, LRRFIP1, TNNI3, NCKAP1, ILF2, DCST1, SF3B4, ARMC6, RPL26, PPP1CA, CAMK2G, PHRF1, THAP10, SPATA33, UCP2, TRMT13, MRPS25, CLBA1, CDC37, GOLIM4, WDR24, DOCK6, NSMCE2, AKNA, VASP,
GRM1, LIMD1, CD164, CMAHP, GDF15, TFIP11, MRPL13, TASOR, SP100, FOXA2, TMEM273, PPM1M, BAG1, PPP1R35, IL10RA, TRIM47, TMEM198, PLAAT3, RAB39A, ROCK2, RPL34, STAM, EPM2AIP1, SIGLEC17P, IL17RE,
DNAJA2, SMAD2, PLEKHB2, TUBA1C, ELF5, MYO16, PATZ1, CDKL5, FBXW8, POLDIP2, YBEY, NUP155, H3-3A, USP28, TOMM40L, NBEAL1, MCTS2, LINC02693, GIN1, SLC25A38, GPATCH1, M1AP, BLTP1, TOR1AIP2, XIAP,
HADHA, DHFR2, DDX56, ZNF665, CDC7, MAIP1, COA6, HES5, CRACD, RAB37, CCNB1, CKS2, GPC1, ADRA2C, NSUN6, N4BP2, RECQL5, NDUFS3, MOV10L1, LTA4H, NABP2, KHDC4, D2HGDH, ABHD3, ZKSCAN5,
GRIP2, ZNF791, YPEL5, ZNF544, GTF3C5, LMBRD2, C12orf57, RASA2, CTR9, PTCH2, DNAJC7, FAM66D, HNRNPL, CENPN, UFD1, C14orf119, PER1, JAK3, EFEMP2, ANAPC7, ITGB6, WRAP53, PCOLCE2, MTOR, POM121C,
NUDT15, BDNF-AS, IGF2, UMODL1-AS1, CCDC181, MGAT1, ADGRE3, ST3GAL1, TAOK1, GMPR2, RIPOR1, PLEKHM1, DRC4, INPP5B, LMTK3, FAM81A, LATS1, RPS29, TRNAU1AP, THG1L, ARL4A, FAM178B, SP110, POP7, DCLRE1C,
PDE4B, CIAO3, BACC1, MTMR14, NUDCD1, MSN, CWC22, HASPIN, CBR4, CYB5R4, TUBB2A, PIN1, KTI12, UBASH3B, WDR83OS, RAD50, AXL, BCL2, RGL4, PBX3, GALNT13, MED26, PATL2, APOL6, TRIM4,
MYO1G, RCC1, GPR25, MARS1, HYPK, SLC26A6, CES2, TMEM33, RRP12, DDX39B, ZFPL1, C18orf32, SPMIP7, PHB1, R3HDM1, PPAN, SLC2A8, TRIM26, LOC654342, PLEKHO2, JADE1, ZNF517, MIR609, DVL2, TBCD,
NXT2, GDAP1, FYTTD1, SH2B1, ATG2A, ZNF778, COX5B, RPP14, PER3, ANGEL2, PTRHD1, ZNF699, OXLD1, CTC1, MIR7-3HG, SLC9A9, CA4, CHADL, RARA, MSL2, PSRC1, FBXL15, ALDH8A1, CHAMP1, NKX6-2,
SNED1, MRRF, PSMG4, ARID3C, CCNI, ING4, SLC25A41, CHRNB1, TRPV2, NARF, STAB1, TIPE1, INTS1, AUP1, TMEM44, ABLIM2, NFIX, FANCI, ENTR1, ZNF229, CUX2, TBXAS1, TTPAL, CHI3L2, NFASC,
SEMA4C, GON7, KIF14, CAPN8, PCCA, TMED7, DAZL, EMC8, ANKS4B, DPP7, DNAJC16, LYPLA2, NEK6, CCNT1, MED23, RHOH, MLH1, EIF3H, ZCRB1, WIPF1, PEX12, CERT1, LTO1, ALOX12B, BIN1,
PLEK, LPXN, PREX2, GPALPP1, DDX17, CTSA, RIMOC1, NOAZFP, ULBP2, DLGAP3, YWHAB, CAB39, SNORD49B, TMEM41B, BCO2, GPR35, CHST1, SPIN2B, RGS12, GSR, MRPL28, EPB41, NES, NDUFAF3, SCAMP4,
GLYATL2, MFGE8, GFI1B, ZFAND3, CYP2A6, MRPL33, STK16, CALM3, DNAI4, DSCR9, TXNL1, ITK, PARN, TACC1, RTN1, DAZAP1, MYBBP1A, SOX9, MIIP, SCARNA15, CMKLR1, WARS1, LTN1, POLA2, ULK4,
TRMT10A, SLC15A3, SNTB2, NWD1, SLC35A5, HDHD2, TMEM216, DGUOK, NDUFC1, TPD52L2, ZRANB1, COX16, CYB561A3, ISCU, SNX11, TRIM22, GOT2, CRLF2, IZUMO1R, AP1S2, BFSP1, LEFTY1, SAAL1, SCP2, DEPDC4,
RAP1GAP2, TRIM8, RNF182, METTL25, SAMD12, RB1CC1, DHX32, BDH1, BTRC, TBL2, RNPEP, ARHGAP15, RNF24, GADD45G, HCLS1, CST13P, CBX3, METTL3, TPM3, SPDYE6, LIPA, TNNI2, SC5D, NOP16, RAB25,
PAK2, RNF41, H4C3, ALPK3, FUBP3, UBE2V1, RPP40, HLA-DOA, RGS1, ARPP19, NEK10, MLH3, IL12A, RMP64, TMEM132D, ST6GAL1, RNASE4, RBFOX2, BLOC1S2, TOR1B, ZBTB49, SMG7, MDGA1, MOB3A, AGTRAP,
AAK1, SPNS1, SLC37A4, TSEN54, RAB40B, MEDAG, NEU4, PRR7, NUP160, WDR37, GABBR2, RIC8B, CUX1, ARL11, ST8SIA1, TMEM101, EEA1, PWWP2A, CAVIN1, ZCCHC2, MICU2, FGFR3, TCTA, TFB1M, PPA2,
BACH1, TWF2, TNFRSF9, AP2M1, ARMC9, ATN1, URB1, AGER, PXYLP1, TAOK3, ZFP92, ST20, MAMDC2, CCDC28A, TGOLN2, FANCL, PHKB, NSA2, CXCR3, GPATCH2, HIPK2, CD93, NME9, FARSA, ALG1L2,
FAM8A1, ARHGAP9, SHE, SLC35G6, ZBTB42, UBALD1, GPR65, CDK20, RBM48, GEMIN6, TNFSF9, KIF4A, ZP1, ACTR2, CCDC9, ANKRD16, POMT2, SLC27A3, ZBTB37, ASAP2, USP7, TTC14, SLFN5, TSPAN18, ZNF512,
TMEM128, KAT2A, CPT2, FBH1, ZBTB26, ECE2, CWC15, NIP7, LGALS3, VPS16, SLC24A3, TM7SF2, IQCF6, PIBF1, SERP1, SLC1A3, MCPH1, DESI2, RNF6, HECTD4, RPS3, ZFP82, CD180, ZNF140, BIRC8,
CROCC, B4GALT5, ZDHHC18, FBXO8, HCFC1R1, ZNF594, SNHG6, EXOSC8, MRPL16, ETS2, TYMP, MAP1A, DNAAF5, MIR596, CLEC1A, UNC13A, ZNF672, RNF145, PLAT, SLC39A6, SMARCAD1, YIPF3, EIF4B, POLD4, YIPF4,
ZNF484, LOC100131691, KRTCAP2, IRF9, INO80B, ZNF33A, OVCA2, CISD3, GAL3ST2, MIS12, TRAPPC9, KIF18A, TMEM51, PGGT1B, LINC00652, CD276, PTPDC1, COPB2, SHC4, FAM43A, TMEM59, PAN3, SMIM12, HM13, NCR2,
TNFRSF12A, SP7, PCSK4, VPS18, CPNE9, MOB4, TTC12, MDM4, AHI1, TMEM52, SEMA4A, MFAP3, FAM156B, F2RL1, FAM53C, PPP3R1, SERPINI1, ACCS, GMCL1, OGFOD2, GNG5, PSMG3, TNK2, LARS2, RECQL,
VDAC1, NDUFV1, FEN1, ZNF84, LILRB4, RWDD3, ZNF595, TYW2, GFOD2, APMAP, BTN1A1, UBB, ANKRD63, THAP12, MRI1, SP4, EDC3, ATP5F1D, GBE1, PSEN1, MCL1, ZC3H7A, LOC220729, ALOX12P2, GAB1,
OGDH, ULBP1, HMGN2P46, ACSBG2, MPHOSPH6, SCNM1, SMG5, SLC30A3, COX8A, IFNAR2, EIF4EBP2, CALR, MPP7, SPCS1, PLXNA4, WASHC2C, INAVA, RPS19, NCAPG2, RYK, WAC, EMC6, LCT, PRSS1, GTSF1L,
MIEF1, TAX1BP3, C17orf100, FLJ36777, MRM2, AURKAIP1, TNFRSF14, EIF3M, XPC, GEMIN7, FAM110A, SEC16A, SSBP1, AURKB, ZSWIM6, VANGL2, MEFV, PPP1R16B, PSMA2, EML4, CES4A, PRKG1, YAF2, COX6B1, SLC6A4,
RNASE12, DBP, BUD31, RFC3, MGLL, FAM32A, PRXL2B, RAB44, MEAK7, RASA3, PPP1R21, CRELD2, POU1F1, XPNPEP2, ZNF577, PAQR9, SUN5, ZNF419, PRPF19, SLC25A13, LUZP1, RBMS2, CCDC174, JUND, BRSK1,
UNC50, NAA60, MRPL30, NCKAP1L, SERINC1, ZNF558, SLC39A13, NOP10, PPFIA1, IFT70A, TFF2, RPL29, PRPF39, USP18, PIK3CA, WDR76, CXCL8, CIAPIN1, ZNRF3, GLRA3, CFDP1, KIAA0825, ZNF763, KBTBD2, KPNB1,
PLAA, GGT7, DHPS, ARHGAP31, EGFL7, RNF214, CCNDBP1, RPP38, TMEM131, GNL2, MRPS23, PRPSAP2, COL18A1, CSF2RA, CIZ1, GRK4, MOAP1, DCLK3, NDUFA8, PNPT1, SEM1, PPP4R3A, MAGEF1, FANCD2, ACOT7,
CMTM4, THOC5, MRPL48, SOWAHC, DYNC2I1, LRRC8D, ROBO3, FBXO28, MARCO, ZNF815P, RETREG3, BRF1, MATN2, ARHGAP28, TCHP, SLC27A2, TNNI3K, ACO2, PLA2G1B, LPIN3, PSMA1, CMAS, HAUS5, ZMIZ1, PRKAB1,
TCAM1P, TANC2, IL18RAP, ZFP36L2, DUSP7, CCT2, DCANP1, DAO, GDI2, METTL5, PRR13, MAST4, PRPF4, ARLN, SEMA6A, SPAG7, TMC8, GNAI3, BRMS1L, RUVBL2, TLN1, S100A11, ST7L, DCTN5, DNAH10,
AMPD3, DYNLT4, EMC7, TUBG1, XPO6, CD151, RPN1, CTSZ, PLSCR2, LINC01588, FMC1, ZNF136, PPP2R2B, CKLF, RIOK2, SPC24, C1D, EFNB2, MRPS21, MAP6, DCTN3, MYO1B, ATP6V1A, FIBP, PCSK5,
DBF4B, NOL6, TERF2, TTC28, WBP1L, PGAM5, LZTFL1, TSACC, RNF44, DYNC1LI1, MLST8, ZNF490, SRC, NLRP3, PTPRN2, QARS, ZSCAN12, TBP, NKTR, SEC24B, EDEM1, SMCO3, LIAT1, AMIGO2, TBCE,
PAX8, NLRP2, SCAMP5, DEGS2, UBAC1, SUMO1, ADAR, CCK, NFATC2, PGS1, ENTREP3, PLAUR, TMEM40, LACC1, FAM168A, TES, OGFOD3, C2orf76, PTPA, PARD3, TPT1, TOR4A, LAMTOR4, SCYL3, NFKB2,
RBM5, SACK1F, TMA16, ABHD2, C11orf65, TPK1, KMT2C, FBXL5, BLZF1, POLR1C, C14orf132, COL23A1, C6orf52, IQGAP1, CDNF, DCLRE1B, ZEB2, WASF1, INIP, CTTNBP2, SNAI1, EWSAT1, ZNF45, AKT2, SPI1,
NR1H2, OSBPL3, FNDC4, TNFRSF19, JCAD, PGAP3, SDR39U1, PRDM4, PRMT2, CACNA1I, ATP1A1-AS1, MS4A15
